PMC4731966-13195 2015 167 MOESM9 ESM.xlsx-SEKI LPS Up-Unnamed 1
Homo sapiens, Enrichr library Rummagene signatures

Study: PMC4731966
Set type: gene sets mined from supplementary tables of open-access papers
Resource: https://rummagene.com/

Labelled up (74):
- ADAMTS7 (ADAM metallopeptidase with thrombospondin type 1 motif 7)
- BIRC2 (baculoviral IAP repeat containing 2)
- BIRC3 (baculoviral IAP repeat containing 3)
- BMP2 (bone morphogenetic protein 2)
- BTG1 (BTG anti-proliferation factor 1)
- CASP4 (caspase 4)
- CASP5 (caspase 5)
- CCL18 (C-C motif chemokine ligand 18)
- CCL2 (C-C motif chemokine ligand 2)
- CCL3 (C-C motif chemokine ligand 3)
- CCL3L1 (C-C motif chemokine ligand 3 like 1)
- CCL3L3 (C-C motif chemokine ligand 3 like 3)
- CCL7 (C-C motif chemokine ligand 7)
- CCRL2 (C-C motif chemokine receptor like 2)
- CD40 (CD40 molecule)
- CD44 (CD44 molecule (IN blood group))
- CEMIP2 (cell migration inducing hyaluronidase 2)
- CSF1 (colony stimulating factor 1)
- CXCL1 (C-X-C motif chemokine ligand 1)
- CXCL10 (C-X-C motif chemokine ligand 10)
- CXCL16 (C-X-C motif chemokine ligand 16)
- CXCL2 (C-X-C motif chemokine ligand 2)
- CXCL3 (C-X-C motif chemokine ligand 3)
- EGFR (epidermal growth factor receptor)
- EGR1 (early growth response 1)
- EGR2 (early growth response 2)
- EGR3 (early growth response 3)
- EREG (epiregulin)
- FAS (Fas cell surface death receptor)
- FOSL1 (FOS like 1, AP-1 transcription factor subunit)
- GADD45B (growth arrest and DNA damage inducible beta)
- GBP1 (guanylate binding protein 1)
- GBP2 (guanylate binding protein 2)
- GBP3 (guanylate binding protein 3)
- GCH1 (GTP cyclohydrolase 1)
- GPR68 (G protein-coupled receptor 68)
- ICAM1 (intercellular adhesion molecule 1)
- ICOSLG (inducible T cell costimulator ligand)
- IER3 (immediate early response 3)
- JDP2 (Jun dimerization protein 2)
- LIF (LIF interleukin 6 family cytokine)
- LRATD1 (LRAT domain containing 1)
- MAFF (MAF bZIP transcription factor F)
- NFKB2 (nuclear factor kappa B subunit 2)
- NFKBIA (NFKB inhibitor alpha)
- NFKBIE (NFKB inhibitor epsilon)
- NFKBIZ (NFKB inhibitor zeta)
- NGFR (nerve growth factor receptor)
- OSMR (oncostatin M receptor)
- PLK2 (polo like kinase 2)
- PLSCR1 (phospholipid scramblase 1)
- PRRX1 (paired related homeobox 1)
- PTPRE (protein tyrosine phosphatase receptor type E)
- RAB20 (RAB20, member RAS oncogene family)
- REL (REL proto-oncogene, NF-kB subunit)
- RFX5 (regulatory factor X5)
- RIPK2 (receptor interacting serine/threonine kinase 2)
- RND1 (Rho family GTPase 1)
- RSAD2 (radical S-adenosyl methionine domain containing 2)
- SELE (selectin E)
- SLC11A2 (solute carrier family 11 member 2)
- SLC15A3 (solute carrier family 15 member 3)
- SLC4A7 (solute carrier family 4 member 7)
- SLCO4A1 (solute carrier organic anion transporter family member 4A1)
- SOD2 (superoxide dismutase 2)
- STX11 (syntaxin 11)
- TJP2 (tight junction protein 2)
- TLR2 (toll like receptor 2)
- TNFAIP2 (TNF alpha induced protein 2)
- TNIP1 (TNFAIP3 interacting protein 1)
- TSLP (thymic stromal lymphopoietin)
- VCAM1 (vascular cell adhesion molecule 1)
- ZC3H12A (zinc finger CCCH-type containing 12A)
- ZMYND15 (zinc finger MYND-type containing 15)
